Gene group: Small nuclear ribonucleoprotein particles (SNURPS)
Species: Drosophila melanogaster
Database: FlyBase gene groups
Identifier: FBgg0000631
Child terms with annotated genes: 7sk small nuclear ribonucleoprotein (7SKRNP) (5); Spliceosomal small nuclear ribonucleoprotein particles (SNRNP) (69); U7 small nuclear ribonucleoprotein particle (U7) (8)

7sk small nuclear ribonucleoprotein (7SKRNP) (5):
bin3 Hexim Larp7 snRNA:7SKa snRNA:7SKb

Spliceosomal small nuclear ribonucleoprotein particles (SNRNP) (69):
CG6686 snRNA:U6:96Aa CG6610 snRNP-U1-70K Sf3b5 CG4119 U2A snRNA:U1:95Cb snRNA:U2:14B CG17768 Sf3b6 holn1 snRNA:U2:34ABc Phf5a snRNA:U4:39B SmB Spx CG10333 SNRPG snRNA:U4:38AB snRNA:U5:38ABb snRNA:U5:14B SmD1 snRNA:U1:82Eb Prp31
Sf3a1 CG2021 CG3436 snRNA:U6:96Ab Prp6 snRNA:U4:25F snf LSm7 CG4849 snRNA:U5:35D noi snRNA:U1:95Ca SmE Sf3a2 SmD2 Brr2 SmD3 SmF snRNA:U5:23D Sf3b1 CG9344 snRNA:U5:38ABa Usp39 snRNA:U1:21D snRNP-U1-C
snRNA:U6:96Ac Sf3b3 U4-U6-60K LSm3 Prp8 snRNA:U5:63BC snRNA:U2:38ABa snRNA:U2:34ABb Sf3b2 Prp40 Dim1 snRNA:U2:38ABb snRNA:U1:95Cc CG17266 CG10418 snRNA:U5:34A snRNA:U2:34ABa Prp3 hoip

U7 small nuclear ribonucleoprotein particle (U7) (8):
- Lsm11 (Lsm11)
- Lsm10 (Lsm10)
- SmF (Small ribonucleoprotein particle protein SmF)
- snRNA:U7 (small nuclear RNA U7)
- SmE (Small ribonucleoprotein particle protein SmE)
- SmB (Small ribonucleoprotein particle protein SmB)
- SNRPG (Small nuclear ribonucleoprotein G)
- SmD3 (Small ribonucleoprotein particle protein SmD3)
